Gene set: gdi
Species: Homo sapiens
Database: Harmonizome dataset GeneRIF Biological Term Annotations
Description: Prevents the dissociation of GDP from a GTPase, thereby preventing GTP from binding. (Gene Ontology, GO_0005092)
Set type: biological term
Association: gene-biological term associations from literature-supported statements describing functions of genes
Measurement: association by literature curation

Genes (10):
- PCP2 (Purkinje cell protein 2)
- RABAC1 (Rab acceptor 1)
- CASP3 (caspase 3)
- ARHGDIA (Rho GDP dissociation inhibitor alpha)
- NGB (neuroglobin)
- GPSM1 (G protein signaling modulator 1)
- ARHGDIB (Rho GDP dissociation inhibitor beta)
- TXNL1 (thioredoxin like 1)
- GDI1 (GDP dissociation inhibitor 1)
- PRNP (prion protein (Kanno blood group))
